Organism: Mus musculus
Source: Rat Genome Database disease ontology annotations
Evidence codes: IAGP association of genotype and phenotype; IEP expression pattern; IMP mutant phenotype; ISO sequence orthology

Genes annotated directly (6):
- Aadac (arylacetamide deacetylase): ISO from ClinVar PMID:21681106
- Atm (ataxia telangiectasia mutated): ISO from ClinVar PMID:21665257
- Bche (butyrylcholinesterase): IEP PMID:12383920
- Lama1 (laminin, alpha 1): ISO from ClinVar PMID:25741868
- Lama2 (laminin, alpha 2): IAGP from MouseDO; ISO from CTD; ISO from OMIM; 1 more | treatment, IMP PMID:28714989
- Trp53 (transformation related protein 53): ISO from ClinVar PMID:124622

Disease: congenital merosin-deficient muscular dystrophy 1A
A congenital muscular dystrophy characterized by autosomal recessive inheritance of muscle weakness that is apparent at birth or in the first 6 months of life and frequent development of periventricular white matter abnormalities that has material basis in homozygous or compound heterozygous mutation in the LAMA2 gene on chromosome 6q22.
Identifier: DOID:0110636
Synonyms: CMD1A; congenital muscular dystrophy due to laminin alpha2 deficiency; LAMININ ALPHA 2-RELATED DYSTROPHY; MDC1A; merosin-deficient congenital muscular dystrophy; merosin-negative congenital muscular dystrophy
Parent terms: is a congenital muscular dystrophy; is a autosomal recessive disease
Child terms with annotated genes: Congenital Muscular Dystrophy due to Partial LAMA2 Deficiency (1)
